# normal RNA level during cellular response to hydrogen peroxide

Organism: Schizosaccharomyces pombe
Source: PomBase single-locus phenotype annotations

A cell phenotype observed in the vegetative growth phase of the life cycle in which the amount of RNA measured in a cell during a cellular response to hydrogen peroxide is normal (i.e. indistinguishable from wild type). Total RNA or a specific RNA, such as the mRNA transcribed from a gene of interest, may be affected.

Genes whose perturbation gives this phenotype (14):
- mak1 (phosphorelay sensor kinase Mak1): mak1::ura4 (disruption, Null, transcript expression level) PMID:11179424
- pap1 (DNA-binding transcription factor, oxidative stress-responsive Pap1/Caf3): pap1delta (deletion, transcript expression level) PMID:16141205; pap1delta (deletion, transcript expression level) PMID:12063243; pap1delta (deletion, transcript expression level) PMID:12359231; 1 more
- tor1 (TORC2 serine/threonine protein kinase Tor1): tor1delta (deletion, transcript expression level) PMID:18235227
- sin1 (MAP kinase-interacting protein Sin1): sin1delta (deletion, transcript expression level) PMID:18235227
- mak3 (phosphorelay sensor kinase Mak3): mak3::kanR (disruption, Null, transcript expression level) PMID:11179424
- prr1 (stress-responsive DNA-binding transcription factor Prr1): prr1delta (deletion, transcript expression level) PMID:22344694
- crm1 (karyopherin/importin beta family nuclear export signal receptor Crm1): crm1+ (wild_type, Overexpression, Northern assay) PMID:12896976
- atf1 (Atf-CREB family transcription factor Atf1): atf1delta (deletion, transcript expression level) PMID:9974219; atf1delta (deletion, transcript expression level) PMID:24696293
- mak2 (phosphorelay sensor kinase Mak2): mak2::LEU2 (disruption, Null, transcript expression level) PMID:11179424
- mpr1 (histidine-containing response regulator phosphotransferase Mpr1): mpr1delta (deletion, transcript expression level) PMID:10940030
- csx1 (RNA-binding protein Csx1): csx1delta (deletion, cell growth assay) PMID:14633985
- sty1 (mitogen-activated protein kinase Sty1): sty1delta (deletion, transcript expression level) PMID:15358115
- hba1 (Ran GTPase-binding protein Hba1): hba1+ (wild_type, Overexpression, Northern assay) PMID:12896976; hba1delta (deletion, Northern assay) PMID:12896976
- wis1 (mitogen-activated protein kinase kinase Wis1): wis1-DD (amino_acid_mutation, Not assayed or wild type, transcript expression level) PMID:10749922

Identifier: FYPO:0001246
Synonyms: normal RNA level during cellular response to H2O2; normal RNA level during cellular response to hydrogen peroxide during vegetative growth; normal transcript level during cellular response to hydrogen peroxide
Parent terms: is a normal RNA level during vegetative growth
